TG(18:3(6Z,9Z,12Z)/20:4(5Z,8Z,11Z,14Z)/18:4(6Z,9Z,12Z,15Z))
Homo sapiens, Harmonizome dataset HMDB Metabolites of Enzymes

Link: http://www.hmdb.ca/metabolites/HMDB53119
Set type: metabolite
Association: protein-metabolite associations by manual literature curation
Measurement: association by literature curation

Genes (34):
LIPA CEL PNPLA4 PNLIPRP1 DGAT2 PLB1 P4HB PNPLA3 MOGAT1 CES1 LIPG MTTP CPT1A APOB CPT1B APOC3 CETP MGLL CD36 MOGAT2 SLC27A1 DGAT1 APOA1 PNLIPRP2 LPL
LIPE CPT2 PNLIP MOGAT3 APOA4 LIPC APOA5 LIPF APOE
